fructose 6-phosphate metabolic process
Candida parapsilosis CDC317, Gene Ontology annotations

The chemical reactions and pathways involving fructose 6-phosphate, also known as F6P. The D-enantiomer is an important intermediate in glycolysis, gluconeogenesis, and fructose metabolism.

Identifier: GO:0006002
Synonyms: fructose 6-phosphate metabolism
Parent terms: is a organophosphate metabolic process; is a carbohydrate derivative metabolic process
Aspect: biological process
Evidence codes: IEA electronic annotation

Genes annotated directly (2):
- PFK1 (6-phosphofructokinase subunit alpha): acts upstream of or within, IEA
- PFK2 (6-phosphofructokinase subunit beta): acts upstream of or within, IEA
